Disease: Galloway-Mowat syndrome
Species: Xenopus laevis
Database: Alliance of Genome Resources disease annotations
Description: A syndrome that is characterized by developmental delay, progressive microcephaly, cerebral and cerebellar atrophy with extrapyramidal involvement, and optic atrophy.
Identifier: DOID:0080694
Synonyms: CAMOS; cerebellar ataxia with mental retardation, optic atrophy, and skin abnormalities; Galloway syndrome; GAMOS; microcephaly, hiatal hernia and nephrotic syndrome; microcephaly, hiatus hernia, and nephrotic syndrome
Parent terms: is a microcephaly; is a hiatus hernia; is a syndrome; is a nephrosis; is a primary cerebellar degeneration
Child terms with annotated genes: Galloway-Mowat syndrome 7 (1); Galloway-Mowat syndrome 8 (2); Galloway-Mowat syndrome 10 (2); Galloway-Mowat syndrome 2 (1); Galloway-Mowat syndrome 3 (2); Galloway-Mowat syndrome 4 (1); Galloway-Mowat syndrome 5 (2)
Evidence codes: IEA electronic annotation

Associated genes (1):
- wdr73.L (WD repeat domain 73 L homeolog): implicated via orthology, IEA based on WDR73 (Hsa)

Further genes annotated to more specific terms (11):
- tp53rk.S (TP53 regulating kinase S homeolog)
- tprkb.L (TP53RK binding protein L homeolog)
- tprkb.S (TP53RK binding protein S homeolog)
- nup107.S (nucleoporin 107kDa S homeolog)
- yrdc.L (yrdC N6-threonylcarbamoyltransferase domain containing L homeolog)
- nup133.L (nucleoporin 133kDa L homeolog)
- nup133.S (nucleoporin 133kDa S homeolog)
- osgep.S (O-sialoglycoprotein endopeptidase S homeolog)
- lage3.L (L antigen family member 3 L homeolog)
- osgep.L (O-sialoglycoprotein endopeptidase L homeolog)
- yrdc.S (yrdC N6-threonylcarbamoyltransferase domain containing S homeolog)
